Proteolysis general: aspartate: other
Caenorhabditis elegans, WormCat

Genes (11):
- imp-1 (IntraMembrane Protease (IMPAS) family)
- asp-3 (Aspartic protease 3)
- lgmn-1 (legumain)
- asp-6 (Aspartic protease 6)
- asp-2 (Peptidase A1 domain-containing protein)
- imp-2 (Intramembrane protease 2)
- imp-3 (IntraMembrane Protease (IMPAS) family)
- asp-4 (Aspartic protease 4)
- dnpp-1 (Aspartyl aminopeptidase)
- K02E2.6 (Peptidase A2 domain-containing protein)
- asp-14 (Peptidase A1 domain-containing protein)
